Gene set: Neuralgia
Species: Homo sapiens
Database: Harmonizome dataset DisGeNET Gene-Phenotype Associations
Link: https://www.disgenet.org/browser/0/1/0/C0751371
Set type: phenotype
Association: gene-phenotype associations curated from genetic association studies
Measurement: genetic association by data aggregation from genome-wide association and other genetic association studies

Genes (690):
A2M, AAK1, ABCB1, ABCC8, ABHD6, ACACA, ACE2, ACKR3, ACP3, ADA, ADAM10, ADAM17, ADAR, ADARB1, ADCYAP1, ADCYAP1R1, ADIPOQ, ADM, ADORA1, ADRA1A, ADRA2A, ADRA2B, ADRA2C, AGER, AGRP,
AGT, AGTR2, AHSA1, AIF1, AIMP2, AKT1, AKT3, ALB, ALOX15, AMBP, AMBRA1, ANGPT1, ANGPT2, ANO1, ANXA10, ANXA3, ANXA5, APLN, APLNR, APOC1, APOE, APP, APRT, AQP4, AQP9,
ARRB2, ARTN, ATAT1, ATF2, ATF3, ATP2B2, ATP5F1E, ATP7A, ATPSCKMT, AURKB, AVIL, BACE1, BCL2, BDNF, BECN1, BMP7, BMS1, BRAP, BRD4, BRS3, C1QB, C3AR1, C5AR1, CA7, CACNA1B,
CACNA2D1, CALB2, CALCA, CAPN2, CAPS2, CARM1, CASP1, CASP3, CASP6, CASZ1, CAV1, CAV3, CCK, CCL1, CCL2, CCL21, CCL3, CCL4, CCL5, CCR2, CCR5, CD38, CD40, CD40LG, CD44,
CD6, CD74, CDH1, CDK5, CDK5RAP1, CDK9, CEBPA, CEBPB, CFL1, CHGA, CHRNA4, CHST3, CLCN3, CLEC4E, CMKLR1, CNR1, CNR2, CNTN3, CNTNAP2, COMT, COX5A, COX8A, CPOX, CPS1, CREB1,
CREB3L4, CRH, CRHR1, CRK, CSF1, CSF1R, CSF2, CSF3, CTNNB1, CTNND2, CTSB, CTSE, CTSS, CTSZ, CX3CL1, CX3CR1, CXCL1, CXCL10, CXCL11, CXCL12, CXCL13, CXCL17, CXCL2, CXCL3, CXCL8,
CXCL9, CXCR1, CXCR2, CXCR3, CXCR4, CXCR5, CXCR6, CYBB, CYP17A1, CYP19A1, DAGLB, DAO, DCC, DCTN4, DECR1, DLG4, DLX5, DNAH8, DNMT1, DNMT3A, DNMT3B, DPP10, DPYSL2, DRD1, DRD2,
DUSP1, DUSP2, DUSP5, DUSP6, EBI3, EDN1, EDNRA, EGFR, EHD2, EIF2AK2, EIF4E, ELANE, ELAVL2, ENPP2, EPHB1, EPHB2, EPHX1, EPO, ERVW-1, ESR2, EZH2, F2RL1, FAAH, FAP, FBXO45,
FCER1G, FCGR1A, FERMT1, FFAR1, FGF1, FKBP4, FKBP5, FLRT3, FOXP3, FRS2, FSCN1, FSD1, FSD1L, FURIN, FUS, FXYD2, FZD4, FZR1, G6PD, GABPA, GAD1, GAD2, GADD45A, GAL, GAL3ST1,
GALR1, GAP43, GCG, GCH1, GDE1, GDF10, GDNF, GFAP, GFRA1, GFRA2, GGTA1, GJA1, GJD2, GLA, GLI2, GLP1R, GPR132, GPR151, GPR3, GPR34, GPR35, GPR42, GPR55, GPR84, GPRC6A,
GRAP2, GRIA1, GRIA2, GRIN1, GRIN2B, GRK1, GRK2, GRM1, GRM2, GRM5, GRM7, GRM8, GSK3B, GTF2H1, H4C1, H4C11, H4C12, H4C13, H4C14, H4C15, H4C16, H4C2, H4C3, H4C4, H4C5,
H4C6, H4C8, H4C9, HCAR2, HCCS, HCN1, HCN2, HCN3, HCRT, HDAC1, HDAC2, HDAC4, HDAC5, HES1, HGF, HIF1A, HINT1, HLA-A, HLA-B, HLA-C, HLA-DQB1, HLA-DRB1, HMGA2, HMGB1, HMOX1,
HNF1A, HSP90AA1, HSPG2, HTR1A, HTR2A, HTR2B, HTR2C, IAPP, ICAM1, IDO2, IFNA1, IFNA13, IKBKE, IL10, IL12B, IL13, IL17A, IL17D, IL18, IL18R1, IL1A, IL1B, IL1RN, IL2, IL27,
IL4, IL4R, IL6, IL6R, IMPA1, INPP5F, IRAK1, IRF3, IRF5, IRF8, ISG15, ITGAM, ITGB1, ITIH4, JAK2, JMJD6, JUN, KCNA2, KCNIP2, KCNK10, KCNK13, KCNK18, KCNK2, KCNK3, KCNK9,
KCNMA1, KCNMB3, KCNQ2, KCNS1, KDM4A, KDR, KHDRBS1, KIF2A, KLF15, KLF5, KLF6, KMO, KNG1, KPNB1, KRT5, KRT6A, LAMC2, LAMP2, LEP, LGALS1, LGR6, LINC02210-CRHR1, LOC101060233, LOC105371045, LPA,
LPAR1, LPAR2, LPAR3, LPCAT2, LPIN1, LRP1, LRPAP1, LRRK2, LY96, LYZ, MAFB, MAP2K1, MAP2K2, MAP3K4, MAP3K5, MAPK1, MAPK14, MAPK3, MAPK6, MAPK7, MAPK8, MAPKAP1, MAS1, MATN1, MBD1,
MBD2, MBP, MBTPS1, MC4R, MCC, MCF2L2, MDH2, MEF2A, MELTF, METRN, METTL9, MFAP1, MGAT1, MGLL, MIF, MKNK1, MMP12, MMP14, MMP2, MMP9, MOS, MPG, MPZ, MRC1, MRGPRD,
MRGPRX1, MRGPRX3, MRGPRX4, MSC, MT-CO2, MT2A, MTNR1B, MTOR, MYD88, MYDGF, MZB1, MZF1, NEFL, NEO1, NFAT5, NFATC1, NFE2L2, NGF, NGFR, NLN, NLRP1, NLRP3, NOC2L, NOD2, NOL3,
NOS1, NOS1AP, NOS2, NOS3, NOTCH1, NOX1, NOX4, NPAS4, NPBWR1, NPY, NQO1, NR1H3, NR1I2, NR3C1, NRG1, NT5C2, NTN1, NTRK1, NTRK2, NUP62, NUP98, OAT, ODC1, OPN1MW, OPN1MW2,
OPN4, OPRD1, OPRK1, OPRL1, OPRM1, OR2AG1, OXER1, P2RX1, P2RX2, P2RX3, P2RX4, P2RX5, P2RX6, P2RX7, P2RY1, P2RY12, P2RY13, P2RY2, P2RY6, PAEP, PAM, PANX1, PAX2, PAX4, PCLAF,
PCP2, PDAP1, PDE5A, PDLIM5, PDXP, PDYN, PENK, PGP, PGPEP1, PHEX, PIK3CA, PIK3CB, PIK3CD, PIK3CG, PIM1, PINK1, PKM, PLA2G1B, PLB1, PLCB3, PLG, PLP1, PLXND1, PMP22, PNOC,
POLDIP2, POLG, POMC, PPARG, PRDX5, PRKCA, PRKCB, PRKCG, PRKG1, PROK2, PRRT2, PRX, PSMG1, PTEN, PTGER4, PTGS2, PTHLH, PTK2B, PTPN1, PTPN11, PVALB, PYCARD, RAB8A, RACK1, RALBP1,
RAP1A, RARRES2, RASA1, REG3A, REST, RET, RGMA, RGS10, RGS7, RGS9, RGS9BP, RIPK1, RIPK2, RNF19A, RNF34, ROR2, RORA, ROS1, RP9, RPTOR, RTL1, RUNX3, RYK, S100A12, S100B,
S1PR1, S1PR2, SARDH, SCD, SCN10A, SCN11A, SCN8A, SCN9A, SEMA6A, SERPINA1, SETD2, SETD7, SETMAR, SFRP1, SGK3, SHANK3, SIGMAR1, SIRT1, SIRT2, SLC11A2, SLC12A5, SLC17A6, SLC1A2, SLC35A1, SLC52A1,
SLC5A1, SLC6A5, SLC6A9, SMUG1, SNAP25, SNX8, SOAT1, SOCS3, SOD1, SORT1, SOX10, SP1, SPINT2, SPX, SQSTM1, SRI, SRL, SST, SSTR2, SSTR4, ST3GAL4, STAT1, STAT3, SYNM, TAC1,
TACR1, TAP2, TAT, TBCA, TCF12, TDO2, TET1, TG, TGFB1, THBS4, TIMP1, TIMP3, TKTL1, TLR2, TLR3, TLR4, TLR5, TLR8, TLR9, TM7SF2, TMPRSS6, TNF, TNFAIP1, TNFRSF1A, TNFRSF1B,
TNFSF8, TNPO1, TP53, TPM3, TRAF6, TRAM1, TRPA1, TRPM2, TRPM8, TRPV1, TRPV4, TSC2, TSPO, TTR, TWIST1, TYMS, UBE2I, UBE2Z, UMOD, UNC13A, UNC5B, UQCRFS1, USE1, USP5, UTS2,
VEGFA, VEGFB, VIP, VPS51, WAS, WNT1, WNT3A, WNT5A, XK, YWHAZ, ZDHHC3, ZEB1, ZEB2, ZSCAN20, ZWINT
